Organism: Homo sapiens
Source: Enrichr library Rummagene kinases
Set type: gene sets mined from supplementary tables of open-access papers
Resource: https://rummagene.com/

Genes (127):
ABCD2, AGTR2, AHSG, BCL2A1, BTK, BTLA, C1QA, C1QC, C8G, CCL15, CCL18, CCL23, CCL24, CCL3, CCL3L1, CCL3L3, CCL8, CCR1, CCR2, CCR5, CCR6, CD14, CD200R1, CD200R1L, CD209,
CD244, CD274, CD28, CD300A, CD300LF, CD4, CD48, CD52, CD53, CD86, CLEC10A, CLEC4C, CMKLR1, CRABP1, CRHR2, CSF2RB, CX3CR1, CXCL10, CXCL11, CXCL9, CYP24A1, CYSLTR2, DNASE2B, FCER1G, FCER2,
FCGR1A, FCGR1BP, FCGR2A, FCGR2B, FCGR2C, FCN1, FCN2, FGF17, FPR1, GIMAP6, GPR174, GPR31, HAMP, HAVCR2, HLA-DMB, HLA-DOA, HLA-DQA1, HLA-DQA2, HLA-DRA, HPX, HRG, HS3ST2, ICOS, IL10, IL13RA2,
IL1B, IL21R, IL2RA, INHA, IRF4, IRF8, KBTBD8, KRTAP5-10, KRTAP5-2, KRTAP5-4, KRTAP5-7, KRTAP5-8, LAIR1, LAIR2, LAX1, LCN12, LST1, LYZ, MARCO, MMP12, MRC1, MSR1, MUC2, NAIP, P2RY10,
P2RY13, PDCD1LG2, PIK3AP1, PIK3CG, PTPRC, RGS13, RHOV, SERPINA9, SH2D1A, SIGLEC10, SIGLEC11, SIGLEC14, SIGLEC16, SIGLEC5, SIT1, SLAMF7, TAGAP, TCL1A, TINAG, TLR7, TNFRSF8, TNFSF18, TNFSF8, TNNT2, TREM2,
TRIM55, WT1

Set: PMC10206047-Table7.XLSX-IR-DEGs-IR-DEGs INSR
Study: PMC10206047
